GO term: uridine phosphorylase activity
Species: Bos taurus
Database: Gene Ontology annotations
Description: Catalysis of the reaction: uridine + phosphate = uracil + alpha-D-ribose 1-phosphate.
Identifier: GO:0004850
Parent terms: is a pyrimidine-nucleoside phosphorylase activity
Aspect: molecular function
Evidence codes: IBA biological aspect of ancestor; IEA electronic annotation

Genes annotated directly (2):
- UPP1 (uridine phosphorylase 1): enables, IEA; IBA
- UPP2 (uridine phosphorylase 2): enables, IEA
